spleen (part 2 of 2)
Homo sapiens, Harmonizome dataset GTEx Tissue Gene Expression Profiles

A highly vascular ductless organ that is located in the left abdominal region near the stomach or intestine of most vertebrates and is concerned with final destruction of red blood cells, filtration and storage of blood, and production of lymphocytes. (BRENDA Tissue and Enzyme Source Ontology, BTO_0001281)

Set type: tissue
Association: gene-tissue associations by differential expression of gene across tissues
Measurement: gene expression by RNA-seq

High expression, continued:
RBM15, SH2D1B, TCHH, TRAV16, OS9, SLAMF1, CYSLTR1, SFMBT2, FASTK, FCGR2A, GP5, ZNF230, MIR3918, ITSN2, TFIP11, LINC00922, NPLOC4, IGHV3-48, HLA-W, IGLV3-16, CDC42SE2, BGLAP, DUSP6, ABCD1P2, ORC6,
TMCO6, FMC1, MRPS21P8, IGHV3-29, RNU6-50P, TRBV6-7, IGHV3-43, TCF7, KCNJ2, DEPDC5, KCNA3, METTL17, H3C3, ACTBP14, BRPF1, TGIF2, GSDMC, TRIM26, TIMM8AP1, IGHV1-8, DAPK1-IT1, IL22RA2, ABLIM2, SLC19A1, PTPN2,
RMC1, CD40, DNAJC5B, TPM3P8, ICAM1, TRAV6, PLA2G15, FAM138C, IGKV1-27, CCR3, EFTUD2, GP1BA, SNAPC4, KNOP1P1, PIMREG, FAM153CP, HSPA6, FBH1, P2RX6, PRR7-AS1, IGHV1-58, CCNJP2, MRM1, TRAV34, FYRD1,
STXBP2, HTT, IKZF3, ELK2AP, MUTYH, TPK1, STAT6, HAUS1P3, ZNF408, GGA2, ALOX5, KRT36, COLQ, CXCR2, DOCK5, GFOD2, C3AR1, TONSL, IGKV2-18, RAPGEF5, DCLRE1CP1, DSCAM-IT1, TDRD1, CASP4, CORO7,
NLRP4, NCLN, SLITRK2, TP53INP1, ERICH1, DKC1, EGFL7, SEPTIN6, RPL12P33, SLC75A1, SNX18P24, SRMS, TRAV9-2, TRAV13-2, PRELID1, MIR4709, IFNGR1, SNHG3, NXF1, ACIN1, WIPI2, SETP17, RHAG, OR2B6, VAMP5,
MIR155HG, PGS1, LRR1, IGHV7-34-1, NUP85, BAK1, FBXO43, SNX6, VPS52, SH3BGRL3, CNN2P12, SNORD18C, SS18L2, NLRP3, CDC123, IGKV2D-26, FLVCR2, ITPA, HNRNPA1P21, TENT5C, TMEM91, SLC40A1, GALK1, BIRC3, SNORD88B,
ZBTB49, SCAMP3, PGAM1P5, CYB561A3, GAPDHP31, TRAV25, SDC3, OR5B21, MIR636, RPL5P9, PPM1G, CCDC159, PSMA5, IGKV1D-27, SLX9, SNORD104, CHMP1A, TRAV26-1, FAM157B, NPAS1, RGS14, TBKBP1, H3P6, KCNH7, TNIP2,
KCNJ10, CIAO1, SFT2D1, RNU5E-10P, PABIR3, MPIG6B, PFN1P1, RPL5P31, FAM32A, RRM2, VSTM2L, RPS3AP29, ABCA7, SNORD15B, TMTC1, CNN2P8, CDV3, LINC00208, FBXL6, CD300LD, HNRNPM, ANKHD1, ADAM19, ZNF547, ANKRD26P2,
SP100, RNF220, ELOA3BP, NLRP1, H3C10, BORA, RPS19BP1, LIMK1, TLR7, IGKV2D-24, RNU5A-3P, ZFAND2B, NPRL2, SLC11A1, IFNA2, UBL7-DT, FEN1, KCTD5, DPP9, CLP1, CBLN3, MIR1238, PIP4K2A, LINC00847, IGHVIII-11-1,
RBMY1A3P, ZNF202, PABPN1L, RPL37P1, GPR88, LINC00567, H4C1, LOC399716, TRIB2, SNORD17, OR52L2P, DCAF4L1, ZMIZ2, OPRL1, RBMY2HP, B3GAT3, FLVCR1-DT, MIR3174, ALOX5AP, HMGB1P8, SYTL3, ADSL, SMIM9, CYRIA, DCLRE1C,
HNRNPF, BIRC2, TUT1, MIRLET7D, RABGGTB, SHFL, IGLV3-24, SNTG1, NETO1, PRKCB, SLC26A8, RPS15AP1, HDHD5, IWS1, DNM3OS, ARHGAP8, RPS4XP16, APOBEC3B, CSNK1G2-AS1, PBX2, PSMB4, APOL2, ANKRD49, C3orf38, LY6G5C,
TLR2, TRAV38-2DV8, FANCA, CBL, CCNQ, SIPA1L1, LRFN2, PLAC8, PIWIL1, OLFML2A, GCSAML-AS1, CMTR1, FAU, HERC4, FAM47C, KMT2B, TCN2, LINC02898, MRGPRX4, STX7, TUBGCP2, IGLV3-6, MRPS34, LINC00381, SLC7A6OS,
RAB1B, TCP1P1, SPG11, PHF21A, ZIK1, PRORSD1P, GNG5, BST1, CDC25B, RPL27AP8, TRGV11, OR5AR1, GHRL, ARID3B, FAM74A1, WHR1, H2BC17, CCNT2P1, FBXO5, TFPT, SLC4A1, RBP5, CSTF1, POP5, C19orf25,
ZDHHC19, ADGRE3, CASS4, ARHGAP27, FGD5, CAHM, LINC00642, SYMPK, MIR4723, ADCK5, TRAFD1, ABCD1P4, ENTR1P1, DUSP28, CSKMT, ARHGEF2, OSGEP, LINC00534, HNRNPA3P2, GNAI2, INTS4, SNTG2, PPIA, PRB4, WNT9B,
ARAF, ZMAT2, ZFPM1, RPS7P10, RIPOR2, CACTIN-AS1, IL7R, CYLD, CACNA2D4, FTL, SECTM1, FCRLB, MED12, HMGB1P20, RASA2, LRRC27, IDH3G, SPCS3, C21orf91-OT1, CFL1, MUS81, IGKV1-35, KRT8P34, LEPROTL1, GRIPAP1,
MTND5P24, TRAV35, CHST13, BLMH, STK17B, CSF2RA, WNT1, RSRP1, LINC00656, PLEKHF2, LDHAP2, LINC02909, DEDD2, RESF1, RNASE8, APOBEC3B-AS1, TOPBP1, OXA1L, PHKG2, IGHV3-11, ZFP69, OR52K1, TRGV9, TRGVB, C2orf42,
RTN4R, TRIM59, RPS4Y2, DFFB, HECW2, TMEM219, LRMDA, WNT7A, PACC1, BTN2A3P, MMP12, ZNF267, MATK, UTP18, TMEM71, POLD4, ANKRD13A, MIR1184-1, PTPRH, PHF23, CDCA5, HBQ1, HDAC3, LAIR2, RPL12P12,
FUNDC2P4, RNA5SP383, SNORD51, HSFX2, MTHFSD, JSRP1, TIGAR, KIF26A, CXorf38, TCOF1, ADAMTS2, ACSF3, CD70, PSMB3, PRG2, APOBEC3A, ELF4, KDM2B, TRIM34, IFNA13, LHX4, OR2AG1, GPN2, ST6GAL1, NSFL1C,
INSL3, BAZ2A, PDE6H, IGHVIII-67-4, ADCK1, OR4D1, ARMH3, RRN3P3, CCDC97, BUB1, IL1B, ATP5F1E, RASA4CP, CCL3L3, TECPR1, RELL2, LRRK1, SERPINA5, CHCHD1, STX16, FOLR2, C10orf105, RPS6P8, GATA6-AS1, SNORD4B,
FAM170B, PMS2P1, MYDGF, DNASE1L1, EPHB4, CHRNA10, UBALD2, KLRF2, EME1, RPS2P52, MDM4, MOCS3, SYN3, OPN1LW, IFNA11P, SOCS2P2, KDM5D, SLC9A9, MARCHF9, BLOC1S2, BCDIN3D, NSUN3, CTSD, CD177P1, GPR183,
TMEM44, CD274, WDR46, RAPGEF1, RUMY4, MAP3K7, PTH1R, DCTPP1, RPL7P45, CNN2P11, NIN, CLASRP, TSGA10IP, MTFR2, TOP3BP1, SUSD1, ADA, TRAV2, TBK1, IGHVII-28-1, PRKCH, SNHG12, MBD1, TEX28, NPM1P40,
SEMA3F, BMF, SZT2-AS1, SLC25A1P1, CD1A, H2AC11, CT47A12, SUB1, SNORA40, SMOC1, GNG2, GHRLOS, CNN2, HCRT, IGFBP2, HMGB1P1, SLC25A6P2, DPPA4, POLR3GL, ZNF740, SLFN12, ZNF263, GTSCR1, ABHD3, CRIP3,
REM2, ANKRD34B, LAP3, MAN2A2, MTF2, H2BC11, SNHG9, RPS20P35, C18orf63, CDH4, SHCBP1, MYPOP, ERMN, IGHV1OR21-1, NFKBID, ZSWIM1, ATAD3B, ZNF550, ARHGEF6, TLR8-AS1, C12orf60, NPM1P34, HOTAIRM1, KRT72, PNMA5,
IDO1, PRELID1P1, OR7E26P, MRPL53P1, CD300E, KDM4A-AS1, PSMB1, MTND5P14, SNORA5A, CYB561D1, ARVCF, GINS3, CD177, DENND3, SEC31B, UTF1, OR6K4P, RGPD3, TP53, IFITM4P, CLMB, AMPD2, C1orf220, PMS2CL, SF1,
EIF2B5, OLAH, LINC00525, PHF12, TRGJ1, CCDC42, PAICSP2, CLPTM1L, LMNB1, SRSF7, SNIP1, IGKV1-9, HHEX, CX3CR1, ULK3, TRAPPC2L, SUPT4H1, INGX, RPP25L, NDST3, VSTM1, KMO, SLC39A3, OSBPL11, TRGC1,
TRIP4, USF1P1, CLSPN, ABCB4, MIR7-1, POLR2D, MYO7B, RPS6KA1, TBC1D31, SLC68A1, RPS3, TOP3A, IL26, ZNF75D, MCM3, IL17REL, IMPDH1P10, VPS9D1, ZNF212, SYNGR2, OR7C2, HMGN2P38, L3MBTL2, ZNF211, RHD,
WBP2P1, NBEAL2, GNPTG, MIR5194, SIGLEC1, UBE2NL, TRIM69, SNRPF, OR7E25P, DDX11L8, PRCC, CAMKK2, MARS1, ALKBH1, NKRF, DDX49, ELMO1-AS1, CCL25, NYX, RAB5C, MKNK1, ZFYVE26, KPNA2, DGKA, MC4R,
TSLIG1, GLE1, LRFN1, RPS6KB2, IGHV3-62, RFC2, WNT10B, ASIC5, DPRXP2, CIP2A, TEX28P1, DDX11L1, HLA-S, MUC8, HMGB1P19, RBP7, KCNE1, HAUS3, RPSA, PLVAP, TOE1, KRABD4, VPS9D1-AS1, ZNRD2, MYCT1,
DTL, ADORA3, WWP2, VN1R28P, RAD17, ORC1, SP2, APRT, TAGLN2, ACP5, TMEM86A, SERPINB9, ATXN7L3, CDK5RAP3, C9orf57, FTLP3, PRR14L, RANBP6, IL18R1, CNDP2, BLM, LYSMD2, COMMD4, MMP19, NAA60,
IRF4, PRSS3P3, DERL1, OR6K3, MED16, HAGHL, KCNA10, GCSHP4, RPS20P32, LINC00658, CDKN2D, NUTM2B, RPL39P3, RDH16, MIR619, TPH2, MPG, ADAMTSL4-AS1, CA1, DYNLL1P1, DGAT2L7P, E2F2, SSUH2, FBXO41, TRBV11-1,
DLGAP3, CAMTA2, MICAL1, DSCAM, MCM3AP, MKNK1-AS1, PAM16, OR2T29, MARS2, EVA1B, RNU2-6P, TLE3, SULT1A4, CTBP2P3, SLC8B1, OSM, MRAP2, RPL30P12, POLG2, MGAM, LIG1, SPAG5-AS1, ASGR2, ADRM1, LRIF1,
CYCSP32, RIPK3, WDR55, PPP4R3A, TEDC2, E2F3-IT1, ATIC, RRP36, EFCAB8, SLC22A1, AGER, SNRPB2, PIAS4, KRT8P46, GTPBP6, CACNA1F, SCGB1C1, MGAT2, GAPDHP15, MIR941-3, TERT, C2, KRT18P6, ARPC2, UBA52,
OR2L13, SNX18P16, IL21R-AS1, ALG13, ZBTB18, NAA40, JARID2-AS1, CCR8, OR4C11, CIAO3, GCM1, TMEM14EP, PSD4, AQP9, DGKQ, PIGB, MYO7A, LYG1, METTL13, NSUN5P2, CTDSP1, UBXN1, PABIR2, POLR2B, RLN3,
RPL12P37, FADD, LIMD1-AS1, TNFSF13B, ARHGAP28, MRPL17, ANKRD19P, TNIP1, SAT1, EZHIP, ORAI2, CPB1, L3MBTL3, RPS3AP32, PPBPP2, RSL24D1P11, VN1R84P, EIF1AY, EMBP1, CARD6, OAS1, FPR3, MOV10, NINJ1, KRT18P8,
SSH2, IGHV3-37, NSUN5P1, PSMD4, MAMDC4, SPSB4, DYNAP, FBXO38, RNA5SP283, VPS33A, ARL6IP6, FSAF1, CHST7, MIR4435-2HG, SLC38A10, LMAN2, SNAI3-AS1, TMA7, SNORA3B, GLT1D1, PHF2P2, MAGOH, KRT35, SMC6, ERG,
TRBV5-4, TAL1, AGAP6, TDRG1, MRPL9, SCARNA9, SUSD3, SLC35G3, IL4I1, DBF4, RHOF, IGKV1OR2-108, LINC01588, FXYD5, PIP5K1P1, SMARCE1P6, LAMTOR2, NSMCE3, SLFN13, IGHV1-45, SH3BP1, OSTCP4, PARP1P1, HRH4, MAGEC3,
RARRES2P2, GLCCI1, NBR2, PTRH2, LTK, TSPAN17, TMEM243, RPL13AP25, BMP2K, MIR3150B, SNORD14B, GINS4, C1D, TMEM102, MTND4P22, CTU1, GTF3C2, MBD6, SPDYC, ANKS1A, SLC50A1, PYGO2, DGKZ, IGLC4, CASKIN2,
SLC22A16, OR6C68, PRSS56, SLX1B-SULT1A4, FAM153B, YJU2B, HCFC1, COG2, LMF2, HLA-H, XBP1P1, SLC25A28, RANBP10, AMHR2, RPL17P41, VNN3P, ASB16-AS1, MIR199A2, FOXRED1, GPANK1, TRBV7-4, AMBN, AS3MT, WDR24, TNXA,
PTPRJ, SCN10A, TYSND1, OPCML-IT1, PADI6, HBBP1, IFI44L, IGKV2-4, LYPLA2P1, MAP3K8, CFHR4, NLRP6, SGO1-AS1, ZNF182, MVB12B, RUVBL1, SEC13P1, RAB29, NPC2, ATP13A2, ACP2, IQCB1, TMPO-AS1, POM121, HTRA4,
PEX11B, ZBTB1, IGHVII-30-1, TRGJP2, CPSF3, HIRA, RHBDD3, SLC25A37, GDI2, H2BC14, H3-3A, CHTOP, F2R, UBFD1P1, KCNMB3P1, PISD, IGLV2-34, CMTR2, NASP, WARS1, NDUFA7, NOC3L, EIF4A1P5, MIR4426, TIMM29,
SLC20A1, SRGAP2, VCP, TRBV7-7, SHISA8, OR52M2P, HMOX2, VPS50, INIP, TRIM17, DHX38, NPAP1P6, MIR1227, TMEM223, CAGE1, RPS12P23, GEMIN6, INTS1, CLEC1B, EXOSC6, H2AC16, RPS2P48, MICD, APOC1P1, RPS21,
RCHY1, PLB1, FAM110A, DRG2, TSC22D4, EPN1, COL20A1, PQBP1, SPDYE1, ERMARD, ZNF234, OR7E84P, IFNG, BAALC-AS2, RIT1, TREM1, SNRPD1, GNG7, CES1P1, SDK1, PRKAB1, CCDC51, ZNF121, SAA3P, NANOGP4,
RPL39P34, MAP2K3, ZNF224, SLC43A2, ITGA9, TRAV8-2, SPDYE2B, RPS12P24, TMEM187, CACTIN, POLE4, CCDC142, ZNF473, CLEC6A, FLOT1, PRR32, TCAM1P, CHEK2, TRBV25-1, BRD4, NCSTN, SLC10A5P1, MIR29C, NSMAF, CFDP1,
TRIM51BP, NRGN, PFN1P12, MIR3648-1, H3C8, IKBKE-AS1, A1BG-AS1, WDR64, RABGGTA, SNORA70B, RHOC, ZNF672, DERL2, TUBGCP6, MAPKAPK2, ATP5MC2P3, DNAJB11, IGHEP1, RAI14, ATAD5, ABCD4, ZEB2-AS1, OR2AI1P, EIF3D, CYP11A1,
IGLV8OR8-1, BCL11A, COMMD9, NFKB1, LPAR5, PMVK, ZNF7, SULT1A3, ZNF513, ADAT2, RNU5F-4P, OST4, PDE6B, C16orf90, ARB2BP, RNA5SP244, FAM157A, LINC02209, P3H1, DGUOK-AS1, RPS4Y1, CCDC154, CHRNG, OR52U1P, CHCT1,
ACTR5, OR5D14, DDX20, MIR4420, IGHVII-60-1, ISY1, AGAP7P, STAC3, UBA52P6, MCTS1, SPMIP7, SDF2L1, DNAAF10, PLEKHM2, TSR3, MPHOSPH9, FASTKD4, GRIN3A, RPL39, RPLP2, BACH1-IT3, CPT1B, PIDD1, TIMM10, CDC25A,
PBX4, PCBP1-AS1, FOXN3-AS2, ARFGAP1, HDAC1, CCL21, GRM2, PRORY, DENND5B-AS1, CXCL16, SLC12A7, RAP2C, PIR, SIRT5, TRIM58, TDRD10, CSTF3-DT, RGL4, EEF1A1P3, ZSWIM5P3, LOC440461, KRT17P2, DGKE, FAM74A4, FLT4,
IGKV1D-37, AP1G2, PTBP1P, HELB, PPP1R16B, TAS2R60, TRIM41, CSAG2, NOD1, AREL1, RPL32P1, PSMA6P2, ARRB1, RPA3, ATP4B, ASF1B, ACKR3, CLN3, MIR3960, ASTL, RER1, SSR4, QTGAL, CENPM, ANKZF1,
KIF18B, IGKV1D-42, CRIP1P2, UBOX5-AS1, BCL3, RPS9, IGHV3-35, ABCC5-AS1, WDR77, RNASE10, FUS, C1DP1, DAZAP2, CDK3, TAGLN2P1, IGHV1-12, BACH2, SNORD3A, PAG1, KLHL35, TRA2A, TRAV39, VRK3, PCSK7, PGGHG,
DUSP2, CHAF1A, NF1P4, RPL30P7, OR56A4, NARF-IT1, CCL1, AGXT, AMDHD1, C14orf93, POLR1B, COX6B1P4, BOP1, UBE2S, C10orf88, PRKRIP1, RAD51AP1, IGHV2OR16-5, MAP3K14, TMEM150B, CNPPD1, COQ2, PPEF2, SMG8, NRG1,
TEX14, H3C12, MARCHF2, ELMO1, CSF2, PITPNM1, NRL, NUF2, ALMS1P1, SALL4P6, KRTAP4-11, MPC1L, SERPINB10, LMBR1L, ZBED4, SLF1, JTB, TPM3, PPP2R5B, FNDC11, KCNQ5-IT1, ATPAF2, XRCC4, STAT1, HMGB1P17,
INCA1, EXOC1, APOC1, TPTE2P6, ANGPTL6, LRRN2, SLC31A1P1, RNF216, LINC00544, EVI2A, ADGRF3, PPARD, KXD1, OSGEPL1-AS1, DGUOK, SLTM, IL32, LINC00862, CLEC18A, WDR74, RAD23BP1, GMPR2, COMMD7, FRMD4B, BST2,
MRPL16, NANOGNB, CCDC73, CLDN15, B9D2, ATAD3A, DUSP18, C8G, DISC1, ZNF222, MCUB, PLXNA1, OR7E162P, MTFP1, OR1C1, IDO2, ICAM4, EEF1GP1, NAPRT, DDX56, SSBP4, IL40, CTCFL, IGHA1, CYREN,
AGAP2, ARMC6, CCT6P2, KCNJ5, WFDC9, TUSC2, ZNF691, CLIC1, MSL1, KCNG2, RNA5SP330, SLX9P1, RPS12P31, SMARCD2, CCL23, ZNF155, TESPA1, ADAM28, ASAP1, SPDYE2, TMEM191C, GPAT4, F8A1, RPS20, SEPTIN1,
KIF4A, ZNF600, RPS27P16, DDX11, ADAMDEC1, TMCC2, BOLA2B, AGTPBP1, MYLK2, LBH

Low expression (1345):
SPRR4, LNX1-AS1, RNU6-26P, GSTM3P2, ELOCP21, TUBBP9, NTSR2, MAPT-AS1, GPHN, ARHGEF7-IT1, LINC00710, PPP1R14BP5, CFAP263, RNA5SP118, LINC00967, MIR3622B, ASB10, GPR37L1, ADAMTS16-DT, TCF15, EIF4A2P4, RNA5SP395, GCAT, DMD, BIVM,
EEF1A1P29, LINC03041, SNAP25, L2HGDH, KRT18P26, ZC3H12C, RNU1-1, HSPA9P1, ST8SIA2, RBFOX1, ERICH2, SLC1A1, DNAJB8-AS1, PLPPR1, SIK2, VWA8, MID1IP1-AS1, HEPACAM, ALDH1L1, TMEM78, RPS10P20, PDPN, STEAP3-AS1, LONP2, METTL15P1,
KRT9, IL5, MXI1, SNORA14B, PATE2, RAD23B, ITGB8, CST1, SLC25A30-AS1, OLA1P1, PTP4A1, MYH14, LMX1A, GADD45G, ST8SIA3, CTNNA2, RBP4, RNU12, EPIST, CTH, ST3GAL6-AS1, APOOL, TMOD1, TAB3-AS2, PHYHIPL,
BMP5, PPP1R1A, GRIN2A, MLXIPL, ALDH6A1, TENM2-AS1, TTPA, PLP1, TMEM14DP, RASSF10, CYP4A22, C3, DSG2, NOS1AP, EIF3J, CYP4A11, ELOVL2, IPO8P1, QRSL1P3, SFRP5, CYP51A1P1, ENTPD2, MRPL30, MAPRE1P1, ERI2,
LINC00518, LGI1, FMR1-AS1, PDZD8, GLRB, AGT, HRC, MT1X, OPA1-AS1, AKR1C3, NRSN1, SOWAHA, ABTB2, FGF10, TJP2, ATCAY, FHIP1A, RPS10P18, ATF3, SLC38A3, ACADL, C6orf141, PPL, DACT2, GOLGA6D,
GPRC5A, SH3RF2, SOX9, TUBB2BP1, NTN1, IL20RA, ACE2, GAPDHP73, LGR5, MIR3941, MACROD2-AS1, SNORD116-27, HNRNPA1P67, KRT18P16, CKS1BP6, DPPA2P4, MIR548I1, FABP9, HMGB1P11, RPL21P13, KCNH1-IT1, LINC00491, TUBB2B, PDX1, LCA10,
MYOM3, RPL5P2, SYNPR-AS1, PTGES3P3, PAK5, TOX3, FILIP1, DBT, RPS12P2, GABRG2, QRFPR, SLC17A7, SNRPGP4, LSAMP-AS1, OR7E158P, C6, ADAM21P1, CMYA5, SLC2A12, TTLL6, SCARNA16, BHMT, MID1IP1, RBMX2P2, PERP,
IGFN1, GCSHP5, PON1, LNX1, DCAF13P1, NPM1P13, CLVS2, PCK1, OSR1, CCKBR, ZNRF1, GAPDHP20, AMER3, PGAM1P2, CFAP126, BPIFA1, ARSL, DPP10, LINC00479, CBLN4, CDKL5, OVCH2, TCAF1P1, C8orf34, TUBB8P6,
SLC2A4, GRM5, MAPK4, MINAR2, ATP9A, EIF1AXP1, ALDH1L1-AS2, DCN, TRIML2, VAT1L, RNA5SP452, MEDAG, VSTM2A, AGMO, CALB2, ADCY8, PGM1, STEAP3, SELE, SIX4, SGMS2, ST13P5, CMBL, PTPRQ, CASTOR2,
LRRTM3, FABP5P2, MLPH, LDHAP7, ERBB3, WFDC8, FRRS1L, HMGB3P8, KCTD8, PPP1R1B, CCDC190, DPYSL5, PLA2G4E, JUN, GCSH, TNNI1, MGST1, NKAIN1, SLC19A3, MINDY4, VN1R48P, IGSF1, CLDN2, INHBB, KRTDAP,
CLSTN2, RAD54L2, CYP51A1, PTCHD3P2, RIMS1, ASAH2, GAP43, AFP, ECM2, SLC13A1, RNU11, SYT4, LRP1B, TUFT1, EBF2, ST13P6, GRID1, RAB3C, CHP1, PRLR, CACNG7, MIR99AHG, GREB1, PPDPFL, NRXN1,
PATJ, EPB41L4B, ESYT3, OR13J1, DMGDH, SLC19A2, HCN1, TOB1, IRX3, ZNF770, FOSB, MGAT4C, TMEM38B, SLC16A12, LONRF3, OLA1, BCO1, LRATD1, GABARAPL1, TSPAN8, SOCS7, TNPO1P2, ST13P18, DMRT2, SYBU,
PDP2, SLC25A23, TWIST1, TBX18, KLHL27, BHLHE40, CDKN1A, CRTAC1, LINC00844, DACH2, SERTM1, BHMT2, HMGCLL1, SLC7A14, RBMX2P3, NAV2-AS2, USP2, TPSG1, USP2-AS1, RAC1P5, CNOT7P1, ADGRA3, RNY4P17, RPL37AP8, H2AP,
OR1L6, RNA5SP18, HNRNPA3P4, TMPRSS11GP, FRMD8P1, NEURL1B, TPD52L1, CLDN12, TUBB3P1, NKAIN2, USP17L1, ARHGEF7-AS1, CRPPA, MIR548I2, RPL5P15, ZNRF3, KIAA1671, PVR, SNX19P2, PLA2G12A, SOCS6, TRBV26OR9-2, PER3, GAD2, MAOB,
DUX4L8, SETD9, MT1A, HYKK, FNBP1L, MIR124-2HG, SHC1P1, SP5, HADHAP1, HHIP, LARP6, MRPL15P1, FLRT3, KHDRBS3, FAM162B, RNF152, PLCH1-AS1, EPB41L5, VAX2, SYNPR, UNC13B, MOCS1, CLDN10-AS1, DCBLD2, NUAK1,
ASAP3, RAB4A, MBNL2, TLCD4, AKR1B10P1, LRAT, LRP6, GAL, RPL5P3, VAX1, RASL10B, ERRFI1, WDFY3-AS1, PIGCP2, HAS2-AS1, PEBP1, GAN, MMUT, RNA5SP37, LNX1-AS2, ADCY9, HMGB1P7, RPL21P42, CX3CL1, BBOF1,
LINC00703, PARD3, PDZRN3-AS1, MT1CP, DAG1, KANK1, MTCL3, ZIC3, SH3D19, MTHFD1P1, GRM5-AS1, MTUS1, STYXL2, FSTL5, RIMS4, HLTF-AS1, CACNA1H, ICMT, ZDHHC9, CNTN4-AS2, ANGPTL8, ASB4, TOMM70, MT3, GFRA3,
OPN4, UBXN10, ALG1L14P, SC5D, TBX22, ABCD3, HMGB1P41, FNTB, SFRP2, SHISA9, MTND1P32, TAFA5, DPCD, CNGB3, CGNL1, MLIP, ZFYVE9, ZHX3, ASAP2, RGS22, DCDC2, LINC00319, LOC100421166, DLG5-AS1, XKR4,
SLC25A21, PRDX3P4, HSPD1P11, IL1RAPL1, MIR614, DNM1, SCP2, SLC22A10, HSPA4L, GNG5B, MMP26, TACR1, SLC18A2, LDHD, FMO1, GLUD1P2, SPSB1, ST6GAL2-IT1, HNRNPA1P64, FER1L6-AS2, APOD, DNAJC19P7, PPTC7, NUDT12, MSI1,
SBK3, WIF1, PRICKLE2-AS3, NCKAP1, PREPL, KLHL23, MIR9-2HG, SOX2-OT, PKD1L2, TFDP2, BMPR1AP2, KIF1B, MIMS2, TACC2, FITM2, RAPGEF4, ALDH1L1-AS1, LINC00303, PLA2G2A, SEMA3E, ATP6V1B1, SRARP, PAPPA2, SFTPA2, NBEAL1,
BMS1P2, CDH22, MT1B, ABCA9, MYT1L, VIT, FST, CPE, JAM2, ZMYM4-AS1, GTF2IRD1, STC1, FAM177A1, UBE2QL1, ZNF112, CNTNAP4, ELOVL2-AS1, LARP1B, LMLN-AS1, NR4A3, ABCA10, GLRA2, HS6ST3, TECRL, BDKRB1,
KCNK1, KRT8P7, SPRED3, TUBB2A, FABP7, NMNAT2, MIR4741, ARHGEF12, MIR4524B, FAM162A, NDUFB4P1, SCGB1D2, CTXN3, PGPEP1L, MPP7, PTPN3, MRPL3, PTGIS, RAB5A, C1orf226, CDC37L1, EIF4BP2, NOL3, ACVR2B-AS1, CSNK1A1P1,
EDN2, BNIP3P1, NGEF, TCEAL4P1, KRT87P, BMPR1AP1, IGSF3, IL22RA1, HUNK, CYP4Z1, PLAT, OR2A4, LRRTM1, GDE1, GLUD2, SRPX, INTS6P1, TEAD1, PCA3, FOXF2, CERS6, SLC13A2, LAMA4, KRT25, FMO2,
SCARNA17, MDFI, ZNF608, CAMKV, FOXL1, PWWP3B, PPARGC1A, HIGD1AP11, NAP1L1P1, NEBL, LRRC38, PRR9, DUSP14, NMRK2, WDR31, SEPTIN2P1, TRIQK, AGAP1, SGIP1, KLF15, CFAP52, COL28A1, ITGB6, HMGB1P39, FEZF1-AS1,
IRGQ, NAV2, WSB2, NR5A2, PTCHD4, GAREM1, MKRN2, C2CD4A, WFDC5, HINT3, NEUROD2, SNORA23, HOOK3, RANBP3L, RAB23, LMO3, RORB, ZBTB20, ARSJ, IPO7P2, TDRD6, LMO7, PACSIN3, PHLPP1, MIR4440,
CDK15, RGR, SLC6A2, NRK, REEP2, B4GALT2, B4GALT6, NHLH2, ANO1, DCLK3, SLC39A14, SLITRK3, CASC15, PGAP1, POU6F2, COBL, TMEM132B, GPRC5B, SCAND3, EIF2AP4, BMPR1A, EPHX4, MRPS6P2, GRPEL2P2, HMGB1P26,
RNU1-19P, SNORD116-13, SNORD116-9, LINC02874, AMMECR1LP1, SNORD116-12, MAP1LC3P, IFNA16, RPL39P6, RPL23AP77, UBBP2, ATG12P2, UCHL1-DT, NPM1P8, TXNDC8, OR2T2, MYADML2, SNRPGP3, GAPDHP34, FAM217A, DLGAP1-AS4, VXN, RASD2, HEBP2, F8A3,
NDNF, GAPDHP54, MACROD2-IT1, LINC00393, ARL1, PLCH1-AS2, PMP2, MIPOL1, ST13P15, PHB1P4, SRGAP3-AS1, PAQR5, HNRNPA1P30, LDB3, SNAP25-AS1, EGFR-AS1, PLCXD3, ANO1-AS1, DUOXA2, RSU1P2, FOXC1, TRIM60, IQCJ, COA7, PLAAT5,
LINC03042, SH3RF1, SNORA33, OR13E1P, TYRP1, TMEM47, OR51A10P, EEA1, SRMP1, SMAD9-IT1, VEZF1P1, ABLIM1, MOBP, ACADSB, ANP32BP3, RPS20P22, CTSLP6, LINC01014, RPL7P26, CACNG4, ZCCHC14, CASKIN1, SIX2, FEZF1, CYP4F62P,
COX11P1, CCPG1, ELAVL3, CSNK2A3, PDC, PENK, NFIC, BNIP3, PTPN21, CYP46A1, RWDD4P2, SBDS, FN3K, CSPG5, OSR2, CAP2, HIGD1B, RPS4XP6, H1-0, TEX26-AS1, MATCAP2, EFCAB10, CCDC144BP, AKR1C1, AP3S2,
IFNWP2, NLGN1, CYP4X1, KLF5, CEP70, PRDM6, CCDC47, AKR1C2, APPL1, FRMPD3-AS1, CASC9, C10orf71, OR8H2, LIPG, HAS2, PCDHB1, HNRNPA1P20, PDGFRL, SRGAP3-AS2, IPO7, SYT12, LRRN4CL, CCK, GSTT2, WWC2,
BRAF, LINC00112, ADGRG7, MACC1-AS1, MPV17L, SSTR5, FLG2, MYOC, HBS1L, OR10A6, MACROD1, ARHGEF37, AZI2, GYG2, TNNT2, DEPDC7, LINC00588, SH3GL3, C1QL1, ST13P4, SNX18P14, FOXE1, PES1P2, SCOC, IBSP,
OR5H8, ZNF385B, SLC2A3P1, PEX11A, LCE2D, SNORD127, CTAGE3P, TEX38, THOC7, SMARCA1, SNORD121B, LDHAL6CP, PCYOX1, CCL7, NAV2-AS5, BTC, ATP1A1, FMO3, PC, ALDH7A1P1, IKZF5, PTPN11, CBLN1, PNMA2, RNA5SP268,
ACO1, LINC00517, ALDH3A2, CFAP300, CERS6-AS1, SCAMP1, ADGRF4, C1QL2, NHSL3, EFCAB6, BRINP3, SPTBN4, AMER2, CLDN19, UNGP1, ZNF221, DDI2, NGB, SUPT20HL1, PCDH9-AS1, NUDT4, GREB1L, JCAD, KRT14, CA3,
TXLNG, HTR2A, NOS1, CBARP, NXPH2, COL5A3, GJC1, GOLGA6C, SYDE2, ARHGEF4, ADAMTS18, CELSR2, MYORG, TRIM9, BTBD16, POU3F2, COL21A1, PHYH, PLPPR5, CKB, SOD2, SPATA18, PDE11A, IFT22, AHI1,
GPR139, LHX6, GFPT1, ASS1P11, DEFB132, LAMC2, HOMER1, MTFR1, RRAD, CCDC158, RNASEH1P2, PLK5, NDUFV1-DT, SV2B, BCKDHB, AZGP1, EGR1, MT1E, NALCN-AS1, NR4A1, GDF5, ZNF214, KIAA1549L, WFDC2, TSC22D1,
SLC1A7, CDC14B, ANGPTL7, NDUFAF2, ADAMTS1, NEGR1, KRT19, PCDH1, PTGFR, EEF1A2, TP53INP2, SNORD109A, SERPINA12, PHB1P12, PCDHGC4, MED28P3, TOM1L1, CIDEC, SHCBP1L, ZNF704, EMILIN3, PCDHGC5, ATXN8OS, ZNF774, JPH1,
VSNL1, EHBP1, LGI4, OR7E89P, VPS13A-AS1, BLID, DCHS2, FZD10, LINC00326, DNAJC21, ATP5MC1P6, PEX19, ELMOD1, DPH6, ADH1C, GOLGA4, ARHGEF38-IT1, ZIC2, DRD2, FGF7, SLC20A2, GPR143, SHISA6, IL6STP1, GJA1,
DLAT, PPP4R4, DIP2C, LINC00857, PDE8B, ALPK3, STMN4, KBTBD12, OSCP1, TCEAL5, HTR2C, TMEFF2, FNDC5, MAOA, RHOT1P3, PDZRN3, DCAF6, FGF14, FMO6P, THSD7B, MBTPS2, CCNO, MORN2, GXYLT2, NCS1,
COPS2, SCN2B, SERTAD4, PPIL6, ZCWPW2, DPT, PAQR3, LINC00229, ALDH7A1, EIF3C, NECTIN3-AS1, ZSCAN31, PYGO1, MSANTD3, VSTM5, MAP3K20-AS1, LINC00313, OMD, DUOX2, UCHL1, PGAP4, TSTD2, RFLNA, PLEKHA5, FUT9,
BTBD8, CFAP57, MID1, FEM1AP1, CAP2P1, HSF4, TCEA1P2, GSDME, PPP2R3A, TLL1, EEF1A1P39, LINC00314, SNORD116-6, KRTAP19-5, ATP5PFP1, XAGE3, HMGB3P6, NALF1-IT1, MIR4677, NDUFA5P4, TEDAR, MIR3178, DUXAP5, SNORD103B, RPS26P2,
PNMA8B, RPL7P48, MIR576, PCMTD1P2, DPPA5P1, RPL26P20, MIR3939, FKBP1AP2, CDC20B, CIART, ARF4P4, PCAT2, CDRT15L2, SPATA46, PPP6R2P1, LVRN, LINC00113, KRTAP13-1, TMEM217, GHRH, LIPT1P1, SAR1AP1, ARG2, SPATA4, MT1G,
GOLGA8CP, ENTREP1, HNRNPA1P43, SLC35F5, MIR149, RPL31P60, FGGY, PLEKHA1, PLOD2, ANGPTL5, RNU1-27P, RPS3AP30, PDHX, LINC00445, FGF16, DPRXP1, FGF23, SLC2A13, VPS37A, MIR140, FAM25HP, OR51C1, PKP4, ACVR1C, AK4P6,
PIH1D2, DLEU2L, BAG3, SHC3, RFPL4B, MRTFB, BMS1P3, SPRYD7, RPS3AP46, ATP7B, PEX5L-AS1, FGFR2, ASS1, PPM1L, NMD3, OR7E103P, CRYBB2, OXCT1-AS1, CALN1, ATP5F1BP1, KIRREL3-AS2, POPDC1-AS1, FSBP, PLA2G12AP1, SLC25A5P8,
LINC00603, C2orf72, PCDHGA2, SNTA1, CCDC171, IFT70A, NRAV, CANX, SYNE1-AS1, FAF1, PEX13, VN2R11P, RXFP3, RND2, SLC15A1, DRC4, MLF1, DDX53, HDLBP, HNRNPA1P8, RAB1A, FGF9, ADAMTS19, USP54, PCDHGB1,
MAST2, DMP1, RHOBTB3, PTGER3, HS6ST2, MIR200B, PBX1, SULF2, RPL36AP43, SERP2, PCDHGA4, NET1, RTL9, GIP, DGKB, TMEM106B, IBTK, ARSFP1, CAB39L, ST13P19, HDAC11, SLC22A5, TMEM117, PODN, TEX2,
CLDN6, RD3, PPP1CB, PCDHGA1, SLITRK6, SPRED2, HSPD1P1, TCAF1, PTPDC1, LSS, FAM184A, CNTN5, DUTP7, SLC25A4, AASS, EXPH5, HMGB3P31, FOXC2, KCNS3, ST13, SCIN, CCDC169, OR51B2, POLRMTP1, MITF,
MID2, ACOX2, LINC01559, MOCS2, SPATA31D3, ZYG11B, RGMA, HMGB3P14, RIPK4, ASB18, CCNB1IP1, DNMBP-AS1, PFN2, SH3RF3-AS1, IFTAP, EMCN, LPL, SEMA5B, CYP39A1, EGFEM1P, RPL7L1P12, TMEM245, ABCC9, TRIM16L, VDAC2,
CACNA1C-IT1, HAUS1P2, CMTM8, RBFOX2, SLC16A2, SOX14, UBE2Q2P1, AKAP6, OPHN1, LINC00424, CLIP1, NME5, SMAP1, SLC1A6, A1CF, CTSLP1, PRXL2A, ADGRL3, SDHCP4, IGF2, SLC13A3, FOXP2, KLHL25, RBMXP1, NPM1P35,
KRTAP15-1, IL17D, DIXDC1, ZBTB8A, GPR39, LINC00276, THAP10, NR1D1, ASB5, HSPB1P1, TBX20, TMEM196, RNF128, ATP8B5P, GAPDHP72, SLC66A1LP, LINC00645, CIDEA, INHBA, IL1RAPL2, RPL7P22, OSBPL1A, FBXO27, AK4, RNF148,
HMX3, MIGA1, NFIX, ADCY6, GNAL, MAGEA1, TMEM221, LUM, GLT8D2, NAV2-AS1, SPATA17, LRRN4, SYT3, CASC16, PMS2P10, ESRP2, OXCT1, PAPPA-AS2, ATP5F1CP1, BMS1P7, KRT7, ARHGAP35, SRP9P1, PPP1R3A, DDX50P2,
CKMT1B, CDH8, SCCPDH, ZNF664, ADAMTS16, TMEM192, AAK1, NUDT15, ACER2, SLC6A17, RNGTTP1, MAP1B, SPATS1, OTUD7B, LINC01553, CPEB1, LINC00607, ERICH5, ALAD, OR5AS1, GRK4, LNX2, CACNB2, EMX2OS, KCTD4,
ICA1L, CKMT1A, WASL, LZTS3, FZD3, WDR72, FAM110C, MYOM1, FYB2, AK3, ARHGAP32, SNX7, CPLX2, PEG10, RPL5P27, BEND7, ARMC10P1, RAI2, AVPR1A, IMMP2L, FAM167A-AS1, GLB1L2, VKORC1L1, SEC14L5, NHLRC2,
ARL5B, RWDD1, EIF5AP4, RSPO2, ZFHX4, CSDE1, FGF2, MLIP-IT1, CDC42BPA, PLXNA2, MAPK6P3, AQP1, MAEL, TTLL7-IT1, CEP170B, LYRM2, CYP4Z2P, OTC, SLC6A1-AS1, SYNM
